respiratory growth: absent (part 1 of 4)
Saccharomyces cerevisiae S288C, Saccharomyces Genome Database phenotype annotations

Growth while utilizing a nonfermentable carbon source.

Child terms with annotated genes: respiratory growth: absent (glycerol) (178); respiratory growth: absent (ethanol | glycerol) (43); respiratory growth: absent (ethanol) (42); respiratory growth: absent (acetate) (5); respiratory growth: absent (lactate) (4); respiratory growth: absent (glycerol | lactate) (3); respiratory growth: absent (ethanol |-lactate) (1); respiratory growth: absent (2-hydroxypropanoic acid) (1); respiratory growth: absent (acetate | ethanol) (2); respiratory growth: absent (calcium dichloride | ethanol) (1); respiratory growth: absent (acetate | glycerol) (1); respiratory growth: absent (sodium acetate) (1)

Genes whose perturbation gives this phenotype (646):
- MRPL31: null, classical genetics, nonfermentable carbon source (glycerol) PMID:10929718; null, systematic mutation set, glycerol carbon source PMID:11907266; null, systematic mutation set, glycerol carbon source PMID:19751518
- DIG1: null, systematic mutation set, nonfermentable carbon source, class III mutant in cytoduction screen; respiratory competent before EtBr induced curing of mtDNA cu PMID:32904421
- MSS2: null, systematic mutation set, glycerol carbon source PMID:11907266; null, systematic mutation set, glycerol carbon source PMID:19751518; null, systematic mutation set, nonfermentable carbon source PMID:32904421; 1 more
- CYS3: null, systematic mutation set, glycerol carbon source PMID:11907266; null, systematic mutation set, nonfermentable carbon source PMID:32904421
- SSA4: null, systematic mutation set, nonfermentable carbon source PMID:32904421
- FMC1: null, classical genetics, elevated temperature (37°C) PMID:15975925
- YGL218W: null, systematic mutation set, glycerol carbon source PMID:11907266
- YET3: null, systematic mutation set, nonfermentable carbon source PMID:32904421; null, systematic mutation set, nonfermentable carbon source, class I mutant in cytoduction screen; respiratory deficient before EtBr induced curing of mtDNA and  PMID:32904421
- CYC8 (transcription regulator CYC8): null, systematic mutation set, glycerol carbon source PMID:11907266
- MRPL32: null, systematic mutation set, glycerol carbon source PMID:11907266; null, classical genetics, YPG medium PMID:16239145; null, systematic mutation set, glycerol carbon source PMID:19751518; 2 more
- MRPL36: null, systematic mutation set, nonfermentable carbon source PMID:32904421
- HEM12: conditional, classical genetics, glycerol | permissive temperature (28°C) PMID:26317124
- COA6: null, classical genetics, YPGE | elevated temperature (37°C) PMID:30038027; null, classical genetics, YPGE PMID:33662401
- CYC3: null, systematic mutation set, glycerol carbon source PMID:11907266; null, systematic mutation set, glycerol carbon source PMID:19751518; null, classical genetics, YPEG PMID:28814504
- ARG4: null, systematic mutation set, nonfermentable carbon source, class III mutant in cytoduction screen; respiratory competent before EtBr induced curing of mtDNA cu PMID:32904421
- SLS1 (Sls1p): null, classical genetics PMID:8917313; null, systematic mutation set, glycerol carbon source PMID:11907266; null, systematic mutation set, glycerol carbon source PMID:19751518; 2 more
- COX12: null, systematic mutation set, glycerol carbon source PMID:11907266; null, systematic mutation set, glycerol carbon source PMID:19751518; null, classical genetics, YPGE | elevated temperature (37°C) PMID:30038027; 2 more
- GON7: null, systematic mutation set, glycerol carbon source PMID:19751518; null, systematic mutation set, nonfermentable carbon source PMID:32904421; null, systematic mutation set, nonfermentable carbon source, class I mutant in cytoduction screen; respiratory deficient before EtBr induced curing of mtDNA and  PMID:32904421
- ATP10: null, systematic mutation set, glycerol carbon source PMID:11907266; null, systematic mutation set, nonfermentable carbon source PMID:32904421
- COX7: null, systematic mutation set, glycerol carbon source PMID:11907266; null, systematic mutation set, glycerol carbon source PMID:19751518; null, systematic mutation set, nonfermentable carbon source PMID:32904421; 1 more
- YOR333C: null, systematic mutation set, glycerol carbon source PMID:11907266
- CDC48: reduction of function, classical genetics, YPLac PMID:16822868
- YFH1: null, classical genetics, loss of mitochondrial DNA prevents growth on non-fermentable carbon sources PMID:9241271; null, classical genetics, loss of mitochondrial DNA prevents growth on non-fermentable carbon sources PMID:9180083; null, classical genetics, loss of mitochondrial DNA PMID:9271239
- BUD16: null, systematic mutation set, nonfermentable carbon source, class III mutant in cytoduction screen; respiratory competent before EtBr induced curing of mtDNA cu PMID:32904421
- CSG2: null, systematic mutation set, nonfermentable carbon source, class III mutant in cytoduction screen; respiratory competent before EtBr induced curing of mtDNA cu PMID:32904421
- MRPL1: null, systematic mutation set, glycerol carbon source PMID:19751518; null, systematic mutation set, nonfermentable carbon source PMID:32904421
- YHL005C: null, systematic mutation set, glycerol carbon source PMID:11907266
- CYT1: null, classical genetics, glycerol or ethanol as carbon source PMID:9755193; null, systematic mutation set, glycerol carbon source PMID:11907266; null, systematic mutation set, glycerol carbon source PMID:19751518; 2 more
- PEP12 (SNAP receptor PEP12): null, systematic mutation set, glycerol carbon source PMID:11907266; null, systematic mutation set, glycerol carbon source PMID:19751518
- LCB5: null, systematic mutation set, glycerol carbon source PMID:11907266; null, systematic mutation set, glycerol carbon source PMID:19751518
- COA1: null, large-scale survey, nonfermentable carbon source (2% glycerol) PMID:19300474; null, systematic mutation set, glycerol carbon source PMID:19751518
- MAM33: null, classical genetics PMID:9305894
- GIM5: null, systematic mutation set, glycerol carbon source PMID:11907266
- ABF2: null, systematic mutation set, glycerol carbon source PMID:11907266; null, systematic mutation set, glycerol carbon source PMID:19751518; null, systematic mutation set, nonfermentable carbon source PMID:32904421
- CBP4: null, systematic mutation set, glycerol carbon source PMID:11907266; null, systematic mutation set, nonfermentable carbon source PMID:32904421
- RPS26B: null, systematic mutation set, glycerol carbon source PMID:19751518
- STE20: null, systematic mutation set, nonfermentable carbon source, class III mutant in cytoduction screen; respiratory competent before EtBr induced curing of mtDNA cu PMID:32904421
- AIM22 (putative lipoate--protein ligase): null, systematic mutation set, glycerol carbon source PMID:11907266; null, systematic mutation set, glycerol carbon source PMID:19751518; null, systematic mutation set, nonfermentable carbon source PMID:32904421; 2 more
- SDH4: null, systematic mutation set, nonfermentable carbon source PMID:32904421
- VPS45: null, systematic mutation set, nonfermentable carbon source PMID:32904421; null, systematic mutation set, nonfermentable carbon source, class I mutant in cytoduction screen; respiratory deficient before EtBr induced curing of mtDNA and  PMID:32904421
- ANP1: null, systematic mutation set, nonfermentable carbon source PMID:32904421
- MHR1: null, systematic mutation set, glycerol carbon source PMID:11907266; null, systematic mutation set, glycerol carbon source PMID:19751518; null, systematic mutation set, nonfermentable carbon source, class III mutant in cytoduction screen; respiratory competent before EtBr induced curing of mtDNA cu PMID:32904421
- DID4: null, systematic mutation set, glycerol carbon source PMID:11907266; null, systematic mutation set, nonfermentable carbon source PMID:32904421
- YOR199W: null, systematic mutation set, nonfermentable carbon source PMID:32904421; null, systematic mutation set, nonfermentable carbon source, class I mutant in cytoduction screen; respiratory deficient before EtBr induced curing of mtDNA and  PMID:32904421
- MRPS16: null, systematic mutation set, glycerol carbon source PMID:11907266; null, systematic mutation set, glycerol carbon source PMID:19751518; null, systematic mutation set, nonfermentable carbon source PMID:32904421; 1 more
- AIM6 (Aim6p): null, large-scale survey, nonfermentable carbon source (2% glycerol) PMID:19300474
- HEH2: null, systematic mutation set, glycerol carbon source PMID:19751518
- MBP1: null, systematic mutation set, glycerol carbon source PMID:11907266; null, systematic mutation set, glycerol carbon source PMID:19751518
- MRP2: null, systematic mutation set, glycerol carbon source PMID:11907266
- PTH2: null, systematic mutation set, glycerol carbon source PMID:19751518
- HFI1: null, systematic mutation set, glycerol carbon source PMID:11907266; null, systematic mutation set, glycerol carbon source PMID:19751518; null, systematic mutation set, nonfermentable carbon source, class III mutant in cytoduction screen; respiratory competent before EtBr induced curing of mtDNA cu PMID:32904421
- HSP31: null, systematic mutation set, glycerol carbon source PMID:11907266
- MRP49 (mitochondrial 54S ribosomal protein mL61 MRP49): null, systematic mutation set, glycerol carbon source PMID:11907266
- ATG34: null, systematic mutation set, glycerol carbon source PMID:19751518
- RIM20: null, classical genetics, YPGE PMID:33662401
- SPT7: null, classical genetics, nonfermentable carbon source, absence of growth on glycerol (3%), a nonfermentable carbon source PMID:27741413
- IMP1: null, systematic mutation set, glycerol carbon source PMID:11907266; null, systematic mutation set, glycerol carbon source PMID:19751518; null, systematic mutation set, nonfermentable carbon source PMID:32904421; 1 more
- RPS11A: null, systematic mutation set, glycerol carbon source PMID:19751518
- QRI5: null, large-scale survey, nonfermentable carbon source (2% glycerol) PMID:19300474; null, systematic mutation set, nonfermentable carbon source PMID:32904421
- VMA10: null, systematic mutation set, glycerol carbon source PMID:11907266; null, systematic mutation set, glycerol carbon source PMID:19751518
- MMS22: null, systematic mutation set, nonfermentable carbon source, class III mutant in cytoduction screen; respiratory competent before EtBr induced curing of mtDNA cu PMID:32904421
- PET494: null, systematic mutation set, glycerol carbon source PMID:11907266; null, systematic mutation set, glycerol carbon source PMID:19751518; null, systematic mutation set, nonfermentable carbon source PMID:32904421; 1 more
- GAL10: null, systematic mutation set, nonfermentable carbon source, class III mutant in cytoduction screen; respiratory competent before EtBr induced curing of mtDNA cu PMID:32904421
- SUA5: null, classical genetics, nonfermentable carbon source (glycerol or lactate) PMID:1325384
- MSE1 (glutamate--tRNA ligase MSE1): null, classical genetics, nonfermentable carbon source (ethanol/glycerol) PMID:7607232; reduction of function, classical genetics, nonfermentable carbon source (ethanol/glycerol) PMID:7607232; null, systematic mutation set, glycerol carbon source PMID:11907266; 3 more
- PET112: null, systematic mutation set, glycerol carbon source PMID:11907266; null, systematic mutation set, glycerol carbon source PMID:19751518; null, classical genetics, ethanol (2%) PMID:30283131; 2 more
- YBL100C: null, systematic mutation set, glycerol carbon source PMID:11907266
- LSM1: null, systematic mutation set, glycerol carbon source PMID:19751518
- KGD2: null, systematic mutation set, glycerol carbon source PMID:11907266; null, large-scale survey, nonfermentable carbon source (2% glycerol) PMID:19300474; null, systematic mutation set, glycerol carbon source PMID:19751518; 2 more
- BCS1: null, systematic mutation set, glycerol carbon source PMID:11907266; conditional, classical genetics, nonfermentable carbon source | elevated temperature (36°C), unable to grow on ethanol/glycerol, respiratory substrates at elevated temperature PMID:19285991; reduction of function, classical genetics, nonfermentable carbon source, unable to grow on ethanol/glycerol, respiratory substrates PMID:19285991; 5 more
- HOM3: null, systematic mutation set, nonfermentable carbon source, class III mutant in cytoduction screen; respiratory competent before EtBr induced curing of mtDNA cu PMID:32904421
- YOR200W: null, systematic mutation set, glycerol carbon source PMID:11907266; null, systematic mutation set, nonfermentable carbon source PMID:32904421; null, systematic mutation set, nonfermentable carbon source, class I mutant in cytoduction screen; respiratory deficient before EtBr induced curing of mtDNA and  PMID:32904421
- RRF1 (Rrf1p): null, systematic mutation set, glycerol carbon source PMID:11907266; null, large-scale survey, nonfermentable carbon source (2% glycerol) PMID:19300474; null, systematic mutation set, glycerol carbon source PMID:19751518
- ATP18 (F1F0 ATP synthase subunit i): null, classical genetics PMID:9867807; null, systematic mutation set, glycerol carbon source PMID:11907266
- RML2: null, systematic mutation set, glycerol carbon source PMID:11907266; null, systematic mutation set, glycerol carbon source PMID:19751518; null, systematic mutation set, nonfermentable carbon source PMID:32904421; 1 more
- CHO2: null, systematic mutation set, nonfermentable carbon source PMID:32904421
- RAD55: null, systematic mutation set, nonfermentable carbon source, class III mutant in cytoduction screen; respiratory competent before EtBr induced curing of mtDNA cu PMID:32904421
- YHR175W-A: null, systematic mutation set, nonfermentable carbon source PMID:32904421
- AEP1: null, systematic mutation set, glycerol carbon source PMID:11907266; null, systematic mutation set, glycerol carbon source PMID:19751518; null, systematic mutation set, nonfermentable carbon source PMID:32904421; 1 more
- HFA1: null, systematic mutation set, nonfermentable carbon source PMID:32904421
- HYP2: conditional, classical genetics, YPEtOH | permissive temperature (30°C) PMID:33379337; conditional, classical genetics, YPGly | permissive temperature (30°C) PMID:33379337; conditional, classical genetics, YPGly | semi-permissive temperature (34°C) PMID:33379337
- COX18: null, systematic mutation set, glycerol carbon source PMID:11907266; null, large-scale survey, nonfermentable carbon source (2% glycerol) PMID:19300474; null, systematic mutation set, glycerol carbon source PMID:19751518; 2 more
- PET123: null, systematic mutation set, glycerol carbon source PMID:11907266; null, systematic mutation set, glycerol carbon source PMID:19751518; null, systematic mutation set, nonfermentable carbon source PMID:32904421; 1 more
- COX9: null, systematic mutation set, glycerol carbon source PMID:11907266; null, systematic mutation set, glycerol carbon source PMID:19751518; null, systematic mutation set, nonfermentable carbon source PMID:32904421; 1 more
- MRM1: null, systematic mutation set, glycerol carbon source PMID:11907266; null, systematic mutation set, nonfermentable carbon source PMID:32904421; null, systematic mutation set, nonfermentable carbon source, class I mutant in cytoduction screen; respiratory deficient before EtBr induced curing of mtDNA and  PMID:32904421
- SDH1: null, systematic mutation set, glycerol carbon source PMID:11907266; null, classical genetics, glycerol PMID:17884808; null, large-scale survey, nonfermentable carbon source (2% glycerol) PMID:19300474; 4 more
- MET7 (tetrahydrofolate synthase): null, systematic mutation set, glycerol carbon source PMID:11907266; null, systematic mutation set, glycerol carbon source PMID:19751518; null, systematic mutation set, nonfermentable carbon source PMID:32904421
- MSW1: null, classical genetics, nonfermentable carbon source (glycerol) PMID:2999114; null, systematic mutation set, glycerol carbon source PMID:11907266; null, classical genetics, ethanol PMID:30920170; 3 more
- YJL120W: null, systematic mutation set, glycerol carbon source PMID:11907266
- EMI1: null, systematic mutation set, nonfermentable carbon source PMID:32904421
- COA3: null, systematic mutation set, glycerol carbon source PMID:19751518
- MSC7: null, systematic mutation set, glycerol carbon source PMID:19751518
- ATP4: null, systematic mutation set, glycerol carbon source PMID:11907266; null, systematic mutation set, glycerol carbon source PMID:19751518; null, systematic mutation set, nonfermentable carbon source PMID:32904421; 1 more
- VMA16: null, systematic mutation set, glycerol carbon source PMID:19751518; null, systematic mutation set, nonfermentable carbon source PMID:32904421; null, systematic mutation set, nonfermentable carbon source, class I mutant in cytoduction screen; respiratory deficient before EtBr induced curing of mtDNA and  PMID:32904421
- MAP1: null, systematic mutation set, nonfermentable carbon source, class III mutant in cytoduction screen; respiratory competent before EtBr induced curing of mtDNA cu PMID:32904421
- FYV4: null, systematic mutation set, glycerol carbon source PMID:11907266
- YCL001W-A: null, systematic mutation set, glycerol carbon source PMID:19751518
- HEK2: null, systematic mutation set, glycerol carbon source PMID:19751518
- YCP4: null, systematic mutation set, nonfermentable carbon source PMID:32904421
- YOR331C: null, systematic mutation set, glycerol carbon source PMID:11907266; null, systematic mutation set, nonfermentable carbon source PMID:32904421; null, systematic mutation set, nonfermentable carbon source, class I mutant in cytoduction screen; respiratory deficient before EtBr induced curing of mtDNA and  PMID:32904421
- SOD1: null, classical genetics, glycerol/ethanol PMID:18977757
- VMA2: null, systematic mutation set, glycerol carbon source PMID:11907266
- tR(ACG)Q2: reduction of function, classical genetics, 'glycerol growth' absent at both 28 and 37 °C PMID:15923375
- ADD37: null, systematic mutation set, nonfermentable carbon source PMID:32904421
- UAF30: null, systematic mutation set, nonfermentable carbon source PMID:32904421
- RPH1: null, systematic mutation set, nonfermentable carbon source PMID:32904421
- CDA2: null, systematic mutation set, nonfermentable carbon source, class III mutant in cytoduction screen; respiratory competent before EtBr induced curing of mtDNA cu PMID:32904421
- RNR1: null, systematic mutation set, glycerol carbon source PMID:19751518
- ATP17: null, systematic mutation set, glycerol carbon source PMID:11907266; null, systematic mutation set, glycerol carbon source PMID:19751518; null, systematic mutation set, nonfermentable carbon source PMID:32904421; 1 more
- SNF2: null, systematic mutation set, glycerol carbon source PMID:11907266; null, systematic mutation set, nonfermentable carbon source PMID:32904421
- CDC40: null, systematic mutation set, glycerol carbon source PMID:19751518
- RPE1: null, systematic mutation set, glycerol carbon source PMID:19751518
- YME2: null, classical genetics, non-fermentable carbon source, strain-specific (FL100) respiratory growth defect on glycerol-ethanol and galactose containing media PMID:8649384; conditional, classical genetics, non-fermentable carbon source | permissive temperature (24°C, required for growth on ethanol-glycerol containing media at all temperatures PMID:16850347; conditional, classical genetics, non-fermentable carbon source | elevated temperature (37°C), required for respiratory growth at elevated temperature PMID:16850347; 1 more
- SPT20 (Spt20p): null, systematic mutation set, glycerol carbon source PMID:11907266
- BCK1: null, systematic mutation set, nonfermentable carbon source, class III mutant in cytoduction screen; respiratory competent before EtBr induced curing of mtDNA cu PMID:32904421
- STE11: null, systematic mutation set, nonfermentable carbon source, class III mutant in cytoduction screen; respiratory competent before EtBr induced curing of mtDNA cu PMID:32904421
- COX5A: null, systematic mutation set, glycerol carbon source PMID:11907266; null, systematic mutation set, glycerol carbon source PMID:19751518; null, systematic mutation set, nonfermentable carbon source PMID:32904421
- RMD9: null, systematic mutation set, glycerol carbon source PMID:11907266; null, classical genetics PMID:17194786; null, classical genetics PMID:17194787; 1 more
- MRPS9: null, systematic mutation set, glycerol carbon source PMID:19751518
- SOM1: null, systematic mutation set, glycerol carbon source PMID:19751518; null, systematic mutation set, nonfermentable carbon source PMID:32904421; null, systematic mutation set, nonfermentable carbon source, class I mutant in cytoduction screen; respiratory deficient before EtBr induced curing of mtDNA and  PMID:32904421
- COX20: null, classical genetics PMID:10671482; null, systematic mutation set, glycerol carbon source PMID:11907266; null, systematic mutation set, nonfermentable carbon source PMID:32904421; 1 more
- PEX14: null, classical genetics, oleic acid PMID:33042991
- MRF1: null, systematic mutation set, glycerol carbon source PMID:11907266; null, systematic mutation set, glycerol carbon source PMID:19751518; null, systematic mutation set, nonfermentable carbon source PMID:32904421; 1 more
- tQ(UUG)Q: reduction of function, classical genetics, restrictive temperature (37°C), 'glycerol growth' absent at 37 °C PMID:15923375
- REF2: null, systematic mutation set, glycerol carbon source PMID:11907266
- MRX14: null, classical genetics, nonfermentable carbon source (glycerol) PMID:10929718; null, systematic mutation set, glycerol carbon source PMID:11907266; null, systematic mutation set, glycerol carbon source PMID:19751518
- MIP1: null, systematic mutation set, glycerol carbon source PMID:11907266; null, systematic mutation set, glycerol carbon source PMID:19751518; null, systematic mutation set, nonfermentable carbon source PMID:32904421; 1 more
- ERG3: null, systematic mutation set, glycerol carbon source PMID:11907266; null, systematic mutation set, glycerol carbon source PMID:19751518
- VPS15: null, systematic mutation set, glycerol carbon source PMID:19751518; null, systematic mutation set, nonfermentable carbon source, class III mutant in cytoduction screen; respiratory competent before EtBr induced curing of mtDNA cu PMID:32904421
- CYC2: null, systematic mutation set, nonfermentable carbon source PMID:32904421
- GUP1: null, systematic mutation set, nonfermentable carbon source PMID:32904421
- VPS54: null, systematic mutation set, glycerol carbon source PMID:11907266
- RIM21: null, classical genetics, YPGE PMID:33662401
- GLO1: null, classical genetics PMID:6343368
- SLM3: null, systematic mutation set, glycerol carbon source PMID:19751518
- DMO2: null, systematic mutation set, glycerol carbon source PMID:19751518
- VPS13: null, systematic mutation set, glycerol carbon source PMID:11907266
- MRPS17: null, classical genetics, nonfermentable carbon source (glycerol) PMID:10929718; null, systematic mutation set, glycerol carbon source PMID:11907266; null, classical genetics PMID:15543521; 1 more
- RRG1: null, systematic mutation set, glycerol carbon source PMID:11907266; null, systematic mutation set, glycerol carbon source PMID:19751518; null, systematic mutation set, nonfermentable carbon source PMID:32904421; 1 more
- MRPL11: null, systematic mutation set, glycerol carbon source PMID:11907266; null, systematic mutation set, nonfermentable carbon source PMID:32904421; null, systematic mutation set, nonfermentable carbon source, class I mutant in cytoduction screen; respiratory deficient before EtBr induced curing of mtDNA and  PMID:32904421
- PLC1: null, systematic mutation set, glycerol carbon source PMID:11907266
- MIR1: null, systematic mutation set, glycerol carbon source PMID:11907266; null, systematic mutation set, glycerol carbon source PMID:19751518
- YDR114C: null, systematic mutation set, glycerol carbon source PMID:11907266; null, systematic mutation set, nonfermentable carbon source PMID:32904421; null, systematic mutation set, nonfermentable carbon source, class I mutant in cytoduction screen; respiratory deficient before EtBr induced curing of mtDNA and  PMID:32904421
- MRPL23 (mitochondrial 54S ribosomal protein uL13m MRPL23): null, systematic mutation set, glycerol carbon source PMID:11907266; null, systematic mutation set, glycerol carbon source PMID:19751518; null, systematic mutation set, nonfermentable carbon source PMID:32904421; 1 more
- GID11: null, systematic mutation set, glycerol carbon source PMID:11907266
- DOA4: null, systematic mutation set, glycerol carbon source PMID:11907266
- EOS1: null, systematic mutation set, glycerol carbon source PMID:11907266; null, systematic mutation set, nonfermentable carbon source, class III mutant in cytoduction screen; respiratory competent before EtBr induced curing of mtDNA cu PMID:32904421
- LYS1: null, systematic mutation set, nonfermentable carbon source, class III mutant in cytoduction screen; respiratory competent before EtBr induced curing of mtDNA cu PMID:32904421
- COQ3: null, systematic mutation set, glycerol carbon source PMID:19751518; null, systematic mutation set, nonfermentable carbon source PMID:32904421; null, systematic mutation set, nonfermentable carbon source, class I mutant in cytoduction screen; respiratory deficient before EtBr induced curing of mtDNA and  PMID:32904421
- HAP2: null, systematic mutation set, glycerol carbon source PMID:11907266; null, systematic mutation set, glycerol carbon source PMID:19751518
- QCR8: null, systematic mutation set, glycerol carbon source PMID:11907266; null, classical genetics PMID:16597436; null, systematic mutation set, nonfermentable carbon source PMID:32904421; 1 more
- MSY1 (tyrosine--tRNA ligase MSY1): null, systematic mutation set, glycerol carbon source PMID:11907266; null, systematic mutation set, glycerol carbon source PMID:19751518; null, systematic mutation set, nonfermentable carbon source PMID:32904421; 1 more
- FUM1: null, systematic mutation set, glycerol carbon source PMID:11907266; null, large-scale survey, nonfermentable carbon source (2% glycerol) PMID:19300474; null, systematic mutation set, glycerol carbon source PMID:19751518; 2 more
- SPS1: null, systematic mutation set, glycerol carbon source PMID:19751518; null, systematic mutation set, nonfermentable carbon source PMID:32904421
- SSQ1: null, systematic mutation set, glycerol carbon source PMID:11907266; null, systematic mutation set, glycerol carbon source PMID:19751518; null, homozygous diploid, YEPG PMID:32461271; 1 more
- SAG1 (Sag1p): null, systematic mutation set, nonfermentable carbon source PMID:32904421
- VMA7: null, systematic mutation set, glycerol carbon source PMID:19751518
- RSM27: null, systematic mutation set, glycerol carbon source PMID:11907266; null, systematic mutation set, glycerol carbon source PMID:19751518; null, systematic mutation set, nonfermentable carbon source PMID:32904421; 1 more
- MRPL51: null, systematic mutation set, glycerol carbon source PMID:11907266; null, classical genetics, non-fermentable carbon source, unable to grow on media containing ethanol, lactate or acetate as carbon source PMID:31374566; null, systematic mutation set, nonfermentable carbon source PMID:32904421; 1 more
- GAL11: null, systematic mutation set, glycerol carbon source PMID:19751518
- PKH2: null, systematic mutation set, nonfermentable carbon source PMID:32904421
- GIN4: null, systematic mutation set, glycerol carbon source PMID:11907266; null, systematic mutation set, nonfermentable carbon source PMID:32904421
- MRPL10: null, systematic mutation set, glycerol carbon source PMID:11907266; null, systematic mutation set, nonfermentable carbon source PMID:32904421; null, systematic mutation set, nonfermentable carbon source, class I mutant in cytoduction screen; respiratory deficient before EtBr induced curing of mtDNA and  PMID:32904421
- MRP17: null, systematic mutation set, glycerol carbon source PMID:11907266; null, systematic mutation set, glycerol carbon source PMID:19751518; null, systematic mutation set, nonfermentable carbon source PMID:32904421; 1 more
- ATP15: null, systematic mutation set, glycerol carbon source PMID:11907266; null, systematic mutation set, glycerol carbon source PMID:19751518; null, systematic mutation set, nonfermentable carbon source PMID:32904421; 1 more
- PET117: null, systematic mutation set, glycerol carbon source PMID:11907266; null, systematic mutation set, nonfermentable carbon source PMID:32904421; null, systematic mutation set, nonfermentable carbon source, class I mutant in cytoduction screen; respiratory deficient before EtBr induced curing of mtDNA and  PMID:32904421
- MSM1: null, systematic mutation set, glycerol carbon source PMID:11907266; null, systematic mutation set, glycerol carbon source PMID:19751518
- COQ1: null, classical genetics PMID:10760477; null, systematic mutation set, glycerol carbon source PMID:11907266; null, large-scale survey, nonfermentable carbon source (2% glycerol) PMID:19300474; 3 more
- FET3: null, systematic mutation set, glycerol carbon source PMID:11907266; null, systematic mutation set, nonfermentable carbon source, class III mutant in cytoduction screen; respiratory competent before EtBr induced curing of mtDNA cu PMID:32904421
